# T cells, Skin

Organism: Mus musculus
Source: singleCellBase
Tissue: Skin

Markers, PMID 30552023 (1):
- Cd3e (CD3 antigen, epsilon polypeptide)

Markers, PMID 30721153 (3):
- Cd3e (CD3 antigen, epsilon polypeptide)
- Cd44 (CD44 antigen)
- Cd8a (CD8 subunit alpha)

Markers, PMID 30721153 (3):
- Cd3e (CD3 antigen, epsilon polypeptide)
- Cd8a (CD8 subunit alpha)
- Sell (selectin, lymphocyte)

Markers, PMID 31350177 (2):
- Tcrb (T cell receptor beta chain)
- CD8

Markers, PMID 30737373 (6):
Cd3d, Cd81, Icos, Maf, Nkg7, Thy1

Markers, PMID 30552023 (1):
Foxp3

Markers, PMID 31350177 (3):
- Tcrb (T cell receptor beta chain)
- Cd4 (CD4 antigen)
- Foxp3 (forkhead box P3)

Markers, PMID 31911617 (2):
- Cd4 (CD4 antigen)
- Il2ra (interleukin 2 receptor, alpha chain)

Markers, PMID 30778252 (2):
Top2a, Mki67

Markers, PMID 30778252 (3):
- Klrd1 (killer cell lectin-like receptor, subfamily D, member 1)
- Cx3cr1 (C-X3-C motif chemokine receptor 1)
- Klrc1 (killer cell lectin-like receptor subfamily C, member 1)

Markers, PMID 30778252 (3):
Ccr7, Lef1, Sell

Markers, PMID 31911617 (5):
- Cd19 (CD19 antigen)
- Cd24a (CD24a antigen)
- Itgam (integrin alpha M)
- Cxcr3 (C-X-C motif chemokine receptor 3)
- Itgax (integrin alpha X)

Markers, PMID 32433953 (2):
CD8, Cd4

Markers, PMID 32453712 (4):
- Cd28 (CD28 antigen)
- Cd3d (CD3 antigen, delta polypeptide)
- Cd4 (CD4 antigen)
- Cd8

Subtypes: Conventional T cells; Activated T cells; Naive T cell; Cytotoxic T cells; T-lymphocyte cells; Regulatory T cells (Treg); Actively dividing cells; CD8+ T cells; Naive cells; Type 1 helper T cells
Papers: Successful Anti-PD-1 Cancer Immunotherapy Requires T Cell-Dendritic Cell Crosstalk Involving the Cytokines IFN-g and IL-12 | MicroRNA-155 coordinates the immunological landscape within murine melanoma and correlates with immunity in Human cancers | Treg cells promote the SREBP1-dependent metabolic fitness of tumor-promoting macrophages via repression of CD8+ T cell- derived interferon-gamma | Single-cell analysis reveals fibroblast heterogeneity and myeloid derived adipocyte progenitors in murine skin wounds | Siah2 control of T-regulatory cells limits anti-tumor immunity
